# NADPH regeneration

Organism: Mus musculus
Source: Gene Ontology annotations
Aspect: biological process
Evidence codes: IBA biological aspect of ancestor; IDA direct assay; IEA electronic annotation; IMP mutant phenotype; ISO sequence orthology; ISS sequence or structural similarity

A metabolic process that replenishes the cellular or compartmental pool of NADPH by transfer of reducing equivalents from a donor substrate to NADP+, independent of the route or compartment involved.

Genes annotated directly (8):
- G6pdx (glucose-6-phosphate dehydrogenase X-linked): involved in, IDA PMID:21527585; ISO
- Idh1 (isocitrate dehydrogenase 1 (NADP+), soluble): involved in, IDA PMID:21527585
- G6pd2 (glucose-6-phosphate dehydrogenase 2): involved in, ISO
- Nnt (nicotinamide nucleotide transhydrogenase): involved in, IBA; ISO
- Aldh1l2 (aldehyde dehydrogenase 1 family, member L2): involved in, IMP PMID:33168096; IEA; ISO
- Aldh1l1 (aldehyde dehydrogenase 1 family, member L1): involved in, ISS; ISO; IEA
- Pgd (phosphogluconate dehydrogenase): involved in, IDA PMID:21527585
- Aco1 (aconitase 1): involved in, IMP PMID:25550467

Further genes annotated to more specific terms (13):
Prps2, Tkt, Shpk, Taldo1, Acacb, Prps1, Prps1l3, Rpe, Rbks, H6pd, Tktl2, Rpia, Pgls

Identifier: GO:0006740
Synonyms: NADP (reduced) regeneration; NADPH replenishment; reduced NADP regeneration; reduced nicotinamide adenine dinucleotide phosphate regeneration
Parent terms: is a generation of precursor metabolites and energy; is a NADP+ metabolic process
Child terms with annotated genes: pentose-phosphate shunt (16); pentose-phosphate shunt, oxidative branch (5)
